Set: RNA polymerase IV complex
Species: Homo sapiens
Database: Harmonizome dataset COMPARTMENTS Text-mining Protein Localization Evidence Scores 2025
Link: http://amigo.geneontology.org/amigo/term/GO:0000418
Set type: cellular component
Association: protein-cellular component associations from automated text-mining of biomedical literature
Measurement: association by text-mining

Genes (210):
AGO4, DICER1, AGO1, SLC1A5, SMARCA2, PIWIL1, PIWIL4, AGO2, DNMT1, SMARCA4, AGO3, DROSHA, MORC1, SLC10A3, H3C13, H3-5, H3-7, H3-4, H3-3B, WDCP, DRD1, SUPT5H, DDB2, H2AZ1, H2AC20,
H2AC19, ALDH4A1, GZMM, SNRPD3, CD302, SRRT, STARD8, POLI, ZBTB1, MYB, POLR2I, SRCAP, MORC4, POLRMT, RNASEH1, ZNF793, H1-1, HIF1A, POLR2G, H2BC21, PPM1F, MORC2, RNF41, SYCE1L, CHD3,
H2AC25, POLR2J, POLR2L, H2AX, SRSF10, SAPCD1, RASGRF1, ANAPC10, UBL5, POLR2B, HELLS, POLR2A, HARBI1, PRDM16, TAF11, NCBP2L, PGA5, POLR2E, DMAP1, TCEA3, NSD2, SKP1, SETD1A, POLR2D, ODF2L,
STON1-GTF2A1L, KAT5, TCEA1, NAIF1, SCARA3, H1-2, RGMA, MCM9, THOC3, ROS1, ZSWIM8, CENPA, JADE3, SRSF1, RNASE7, SAMD5, MT1H, RASL11A, XRCC6, POT1, SUPT4H1, NCBP1, XPO5, TCEA2, SSRP1,
CIRBP, MMP11, GUSB, LSM2, DNMT3A, AGL, HAT1, CDC16, UHRF1, NAP1L1, ACTR5, NDOR1, GOLPH3, H3C7, IREB2, RCBTB2, TBL1XR1, SUV39H1, PROK2, GTF2A1, FRG2, SDE2, NHEJ1, H1-0, EXO1,
TMEM129, PAPSS1, RAD51, MILR1, TBPL1, DDX17, MDC1, NSMCE2, SETD2, PRPF3, RPP40, PDZD11, EHMT2, PAPSS2, UBTF, NEK5, TAF1D, SIRT7, OPRPN, CDC20B, RUMY1, NFYA, H4C7, MAP3K21, RNF168,
ADCY4, HNRNPK, BRCA1, DNMT3L, TERT, H4C15, CDCA4, GTSF1, RNF8, RREB1, JRK, NEURL3, KAT2A, SMARCA5, UPF1, NCBP2, ASF1A, POMGNT2, PPP3R1, NAT10, MYC, PPP1R2, TAF1C, GLMN, HSP90AB1,
CTCF, TARBP2, NPIPA2, GNPDA1, HSP90AA1, NRDE2, RAD50, TRPC4AP, YBX1, SMARCC1, NSG2, DDX43, PIWIL2, TAF1A, RBM45, EXD3, SCMH1, SUMO4, CHD1, SIRT6, TAF1B, XRCC4, TRIM39, HDAC6, TGFBI,
MAP3K12, FBL, PMS1, UBXN7, GLYATL1, FRG1, DGCR8, WDFY2, SETDB1, H2AC11
